# PMC8660832-41467 2021 27234 MOESM14 ESM.xlsx-ST11 Forward MR-Unnamed 8 NR3C2

Organism: Homo sapiens
Source: Enrichr library Rummagene transcription factors
Set type: gene sets mined from supplementary tables of open-access papers
Resource: https://rummagene.com/

Genes (44):
PTP4A3, MEFV, FRMD4A, CCND3, MTCL1, TGFBR3, STIMATE, CDCP2, SLC1A5, CDC7, KIAA1549L, LRRC8D, BDH1, KSR1, MGMT, COMT, NOD2, CHD2, REXO5, TST, RPEL1, IRF5, MFSD2A, ATP2B4, SLC66A1,
SHANK1, CTNNBIP1, IER3, C2CD3, PHRF1, PIP5K1C, IFITM3, PELI1, JAZF1, ABTB2, PTBP3, IFITM1, LDB2, ZSCAN29, MAN1C1, RPE, CSRNP1, SUCLG2, TENT5C

Study: PMC8660832
